# Dgkz

Organism: Mus musculus
Source: miEAA, NPInter mature

microRNAs (4):
mmu-miR-138-5p, mmu-miR-144-3p, mmu-miR-1907, mmu-miR-338-3p
